neurodevelopmental disorder with progressive spasticity and brain abnormalities
Rattus norvegicus, Alliance of Genome Resources disease annotations

An autosomal recessive intellectual developmental disorder characterized by global developmental delay with moderate to severely impaired intellectual development, poor or absent speech, hypotonia, and delayed walking or inability to walk that has material basis in homozygous or compound heterozygous mutation in the EEFSEC gene on chromosome 3q21.

Identifier: DOID:0070816
Synonyms: NEDPSB
Parent terms: is a autosomal recessive intellectual developmental disorder; is a Nervous System Malformations; is a Muscle Spasticity
Evidence codes: IEA electronic annotation

Associated genes (1):
- Eefsec (eukaryotic elongation factor, selenocysteine-tRNA-specific): implicated via orthology, IEA based on EEFSEC (Hsa)
